TCP24 (AT1G30210)
Arabidopsis thaliana, AGRIS AtRegNet

Unconfirmed direct targets, PMID 23825216 (1):
- HAK5 (high affinity K+ transporter 5)
